# ARNT (aryl hydrocarbon receptor nuclear translocator)

Organism: Homo sapiens
Source: ChEA3 tissue library, hematopoietic
Content: genes co-expressed with the factor in samples of this tissue

Co-expressed genes (300):
RP11-485M7.1, RP11-144H23.2, RP11-432F4.2, RP1-138B7.6, RPL21P109, SLCO1B3, BMS1P19, RP11-1221G12.2, SERBP1P3, ALPK2, NAT1, RGPD5, RBPJL, NT5CP1, GMFBP1, LRRC4C, PLCD4, DHX16, RP11-795F19.5, ETV3, UNC5D, AK4P1, RPL10P15, RGPD6, RP11-475E11.2,
AC092646.2, CCND2, PXT1, KASH5, GBA1, TXNDC16, HECW1, RPL7P18, ERN2, NT5CP2, ATF6, HTR2A, TNFSF14, SGIP1, MLLT3, RP11-22B23.2, C1orf56, MCTP1, PAFAH1B2, CFI, PRSS3, RPL31P15, NRN1, TM6SF1, MTCO1P17,
ADH7, LRRTM2, MARK2P5, RP11-19G24.2, ZBTB41, ZNF222, TRBJ1-1, ACSBG2, PTK2, ABCB9, OR4A49P, RP11-170L3.2, RP11-517B11.6, CYP46A4P, RP11-299A16.1, RPS15AP24, OR4M1, RP11-323K10.1, MIPEPP2, RP11-305M3.2, KRTAP20-3, RP3-450M14.1, POM121L12, CTD-2593A12.2, ZNRF2P3,
RP11-655M14.14, SSU72L3, RP11-697E23.1, ZCCHC13, RSU1P3, RP3-389A20.5, RP11-307N16.7, DNAAF9, MAGEB6, TRMT10B, OR2A3P, RP11-737F10.1, TRBV5-6, TRO, MSANTD2P1, IGF1R, JAK3, VDAC1P9, BROX, ANKRD28, KRTAP29-1, DBIL5P2, EMCN, PPP1CB, TOR1AIP2,
MIDEAS, CAST, RP11-12A20.12, AC104389.31, RP5-875H3.2, CACNA1G, PSMC1P11, PSMC1P1, HS3ST3A1, RNGTTP1, AC009161.1, RP11-109N23.5, GSTCD, AK4P3, ERVV-2, TAS2R4, NOL4L, RP11-72K17.2, MTND4P27, SIGLEC8, HSFY1P1, DIRC3, SAA4, APOOP3, BMP7,
NDUFC1, TRAV18, OR4D5, LONRF1, RP11-465I4.3, WARS2P1, SOX10, AC007875.2, LCLAT1, AC009238.6, Z97634.3, SEPTIN14P1, SRGAP2, AC013429.5, FABP5P5, MIA3, CYP2E1, PROCA1, ALOX12P2, LRRC75A, ABHD4, WFDC13, RP11-1109M24.12, GARRE1, ALG1L11P,
AC012454.4, SETMAR, ZNF816-ZNF321P, COA7, CPT1C, CEP41, RP11-444E17.6, BECN1, CYCSP23, PIGR, TMEM265, QTRT2, SLMAP, USP37, CTD-2021A8.3, PPIAP28, C1GALT1P2, RPS17P13, KRT126P, ADAMTS7P4, EFCAB6, SKIDA1, LEPROTL1, DGKQ, RGS22,
RPL36AP13, OR6C72P, PYGM, ZNF969P, ZFP64, RP11-144C9.1, SEC22B, RP11-68I18.2, ATCAY, USP9YP21, MLXIPL, CTD-2358C21.2, SYCP2L, RP1-22N22.1, PZP, SLC2A3, RP4-614C10.4, AC007325.1, RP11-170N16.1, PTPRG, TERF1, DOCK5, WDR93, SMCO1, CLUHP3,
RP11-331H13.1, LIN54, C10orf95, PPP2R5C, PDCD4, SLFN14, CYP7A1, RP11-144O23.22, RP11-337A23.5, DDX59, DUSP11, EOGT, POT1, SLC2A14, FBXO21, BCRP6, DYDC1, RPS15AP10, CLEC1A, PRELP, CFAP69, EEF1A1P11, AC130360.8, CTD-3162L10.5, RP11-100G15.10,
HNRNPA1L3, GSTA7P, CHMP1B, TMPOP2, CFTR, SLC5A1, LRRN4CL, RP11-462B18.1, GABPB2, WDHD1, LRRC74BNL, TNNT2, DPY19L2P4, ZNF133, PRKXP1, NFIA, WI2-2118C23.2, TCEAL1, NFIB, CALR4P, CNOT7P1, CLCN2, RP11-617J18.1, CH17-140K24.8, AURKC,
RPS3AP17, C1QTNF6, FBLN7, H3P41, RANP3, P3H4, SLC68A1, RP11-362F19.2, TP53TG3D, RIN2, CHEK2P2, RBMY1J, PTK6, MAGEH1, RP11-4M23.7, IGSF1, RPS27AP3, ERBIN, MED14, RP11-423H2.1, RP11-74C1.2, PPIP5K2, RP11-12A20.11, RP11-346C16.2, MUC17,
FLVCR2, ZNF160, RBMXL2, AP1M2, PSMB4, RP11-606P2.1, RP11-484L7.2, SLC18A1, TTC16, RP11-1109M24.14, KIRREL3, NOS2P3, RPS3AP26, IL6ST, MEIS1, CASP9, LDAF1, CDC42BPA, PPP3CA, GS1-124K5.2, HCG4P7, ITGB1P1, C8orf74, PEX2, AC073065.3
